Set: multivesicular body (GO:0005771)
Species: Caenorhabditis elegans
Database: WormEnrichr library Coexpression Predicted GO Cellular Component 2018
Set type: genes predicted for the term from their co-expression with genes already linked to it

Genes (187):
agt-1, atg-3, B0336.13, bop-1, bud-31, C01A2.4, C16A3.6, C18B2.4, C24D10.6, C25G4.2, C32E8.9, C35D10.17, cal-1, cal-2, coq-3, cox-17, cox-4, cox-5A, cox-6A, cox-7C, csc-1, csn-5, cul-6, cup-2, cwc-15,
cyn-3, cyn-9, D2005.3, daf-41, dib-1, did-2, dlc-2, dlc-3, dnc-5, dnj-18, dnj-30, dxbp-1, dyf-3, eif-6, elb-1, emre-1, eol-1, F08B12.4, F29A7.6, F30A10.9, F37F2.2, F40A3.3, F53E10.6, F56C11.3, fis-2,
frg-1, gnrr-2, gtf-2H4, hen-1, hil-1, his-35, hpo-18, hsb-1, ife-2, ilys-3, iscu-1, kbp-4, kbp-5, lec-5, lido-12, lido-13, lsm-1, lsm-4, lsm-5, lsm-6, lsm-7, M02B7.2, mai-1, mai-2, moag-4,
mog-3, mrpl-51, mrpl-55, mrps-16, mrps-18A, mrps-28, mxl-2, ndab-1, ndua-2, ndua-5, ndua-7, nduf-5, nduf-6, nduv-2, nipi-3, nol-16, pas-6, pbs-1, phip-1, pmlr-1, ptps-1, pus-1, pyp-1, R02D3.8, rab-10,
rab-19, rab-39, rhi-1, rnf-113, rnp-5, romo-1, rpac-19, rpb-10, rpb-11, rpb-12, rpb-6, rpb-8, rpb-9, rpc-11, rpl-23, rpl-28, rpl-29, rpl-34, rpl-36, rpl-37.1, rpl-37.2, rpl-38, rpl-39, rps-10, rps-19,
rps-21, rps-26, rps-27, rps-29, rrsr-1, rsl-24D1, rsp-5, rsy-1, sap-49, sbp-1, scrm-1, sdhd-1, set-29, sftb-6, snr-5, snr-6, sod-1, spcs-2, sqst-1, sut-1, T01C3.2, T13F2.2, T22H9.1, T27E9.2, tac-1,
taf-13, tag-96, tass-1, tba-7, tbb-6, tin-10, tipn-1, tni-3, tomm-20, tppp-1, ttr-6, ubc-20, ubl-5, ufbp-1, ufm-1, vem-1, vms-1, vps-2, vps-32.1, W04C9.2, W04C9.4, Y119D3B.12, Y25C1A.13, Y39B6A.3, Y40B1B.7,
Y47G6A.9, Y48A6B.3, Y53F4B.14, Y54E5A.5, Y54G2A.18, Y57E12AL.6, Y82E9BR.14, zfp-3, ZK1290.5, ZK856.11, ZK973.9, znf-593
